Organism: Mus musculus
Source: Enrichr library Allen Brain Atlas 10x scRNA 2021
Set type: marker genes of a cell type
Resource: https://portal.brain-map.org/

Up-regulated or higher (14):
- Bcar3 (breast cancer anti-estrogen resistance 3)
- Rev3l (REV3 like, DNA directed polymerase zeta catalytic subunit)
- Rnd3 (Rho family GTPase 3)
- Aff2 (AF4/FMR2 family, member 2)
- Pou3f3 (POU domain, class 3, transcription factor 3)
- Gm42303 (predicted gene, 42303)
- Sgk1 (serum/glucocorticoid regulated kinase 1)
- Igsf3 (immunoglobulin superfamily, member 3)
- Shtn1 (shootin 1)
- Fam184b (family with sequence similarity 184, member B)
- Pcdh11x (protocadherin 11 X-linked)
- Gpd1 (glycerol-3-phosphate dehydrogenase 1 (soluble))
- Dlx1 (distal-less homeobox 1)
- Gab2 (growth factor receptor bound protein 2-associated protein 2)

Down-regulated or lower (85):
A230006K03Rik, Abr, Acot13, Adcy1, Adgrb1, Ak5, Aplp1, B230209E15Rik, Bsn, Cacna2d1, Calr, Camk1d, Camkv, Cap2, Cdc50a, Cdr1os, Chchd10, Cox5b, Csrnp3, Dlg4, Dmd, Dnm1, Dynlt2a2, Eef1a2, Eno2,
Entrep2, Epb41l1, Epb41l3, Fam135b, Fam168a, Frrs1l, Gas7, Ghitm, Glp2r, Gm10684, Got1, Got2, Ina, Kcnab2, Kcnd2, Lpgat1, Map1a, Map2k4, Map7d2, Mmd, mt-Nd5, Myo5a, Olfm1, Osbpl1a, Pde1a,
Phf24, Ppp2r2c, Prickle2, Prkacb, Rangap1, Rbfox3, Reps2, Ryr2, Samd12, Scn1b, Scn2b, Scn8a, Serpini1, Sgcz, Sh3gl2, Shank1, Sirpa, Slc32a1, Slc4a10, Slc6a17, Smim13, Srcin1, Ssbp2, Stx1b, Sult4a1,
Tenm4, Tmeff2, Tmem132b, Tpi1, Tppp, Tsc22d1, Tuba4a, Uba5, Zfp365, Zfp385b

Set: Mouse 46 Vip
